16818663-Table2
Homo sapiens, Harmonizome dataset GeneSigDB Published Gene Signatures

Study: PMID:16818663
Link: http://genesigdb.org/genesigdb/signaturedetail.jsp?signatureId=16818663-Table2
Set type: PubMedID
Association: gene-PubMedID associations by PubMedID of publication reporting gene signature
Measurement: association by data aggregation

Genes (19):
- SLC33A1 (solute carrier family 33 member 1)
- ATP5PF (ATP synthase peripheral stalk subunit F6)
- RPS24 (ribosomal protein S24)
- ARG2 (arginase 2)
- DNM1L (dynamin 1L)
- HLA-DQB1 (major histocompatibility complex, class II, DQ beta 1)
- HLA-DRA (major histocompatibility complex, class II, DR alpha)
- CD58 (CD58 molecule)
- NAP1L1 (nucleosome assembly protein 1 like 1)
- HLA-DPA1 (major histocompatibility complex, class II, DP alpha 1)
- KIF5B (kinesin family member 5B)
- FCER1A (Fc epsilon receptor Ia)
- SNRNP200 (small nuclear ribonucleoprotein U5 subunit 200)
- ZNG1F (Zn regulated GTPase metalloprotein activator 1F)
- CD44 (CD44 molecule (IN blood group))
- MYCBP2 (MYC binding protein 2)
- ABHD6 (abhydrolase domain containing 6, acylglycerol lipase)
- CLCA2 (chloride channel accessory 2)
- UQCRB (ubiquinol-cytochrome c reductase binding protein)
